hepoxilin metabolic process
Homo sapiens, Harmonizome dataset GO Biological Process Annotations 2023

The chemical reactions and pathways involving hepoxilins, a class of bioactive icosanoids with roles in the regulation of cell physiology. (Gene Ontology, GO_0051121)

Link: http://amigo.geneontology.org/amigo/term/GO_0051121
Set type: biological process
Association: gene-biological process associations from curated gene annotations
Measurement: association by literature curation

Genes (8):
ALOX15B, GSTM2, ALOXE3, GSTM1, ALOX12, GSTP1, ALOX12B, ALOX15
